# Beta Oxidation of Very Long Chain Fatty Acids

Organism: Mus musculus
Source: PathWhiz, Enrichment Map gene sets
Note: members projected from human orthologs

Genes (10):
- Abcd1 (ATP-binding cassette, sub-family D member 1)
- Abcd2 (ATP-binding cassette, sub-family D member 2)
- Acsl1 (acyl-CoA synthetase long-chain family member 1)
- Cpt2 (carnitine palmitoyltransferase 2)
- Crat (carnitine acetyltransferase)
- Crot (carnitine O-octanoyltransferase)
- Pex11g (peroxisomal biogenesis factor 11 gamma)
- Pex13 (peroxisomal biogenesis factor 13)
- Pex14 (peroxisomal biogenesis factor 14)
- Slc25a20 (solute carrier family 25 (mitochondrial carnitine/acylcarnitine translocase), member 20)

Identifier: PW000161
